Organism: Homo sapiens
Source: Gene Ontology annotations
Aspect: biological process
Evidence codes: IBA biological aspect of ancestor; IDA direct assay; IEA electronic annotation; IMP mutant phenotype; ISS sequence or structural similarity; NAS non-traceable author statement

Genes annotated directly (11):
- BRCA2 (BRCA2 DNA repair associated): involved in, IEA
- NSMCE2 (NSE2 SUMO ligase component of SMC5/6 complex): involved in, IMP PMID:17589526
- RAD50 (RAD50 double strand break repair protein): involved in, IBA
- RAD51 (RAD51 recombinase): involved in, IEA; ISS (causally upstream of telomere capping) PMID:21076401
- RAD51C (RAD51 paralog C): involved in, IEA
- RAD51D (RAD51 paralog D): involved in, IMP PMID:15109494
- SMC5 (structural maintenance of chromosomes 5): involved in, IMP PMID:17589526
- SMC6 (structural maintenance of chromosomes 6): involved in, IMP PMID:17589526
- TEP1 (telomerase associated protein 1): involved in, IDA PMID:10810353; IBA
- TERT (telomerase reverse transcriptase): involved in, NAS PMID:20351177
- XRCC3 (X-ray repair cross complementing 3): involved in, IMP PMID:15507207; IBA

Complexes and other annotated entities (1):
- Telomerase catalytic core complex: involved in, NAS PMID:20351177

Further genes annotated to more specific terms (3):
ERCC1, ERCC4, XRCC1

GO term: telomere maintenance via recombination
Any recombinational process that contributes to the maintenance of proper telomeric length.
Identifier: GO:0000722
Parent terms: is a telomere maintenance; is a mitotic recombination
Child terms with annotated genes: telomeric DNA-containing double minutes formation (3)
